Gene set: GOBP_PROTEOLYSIS
Species: Mus musculus
Database: MSigDB 2026.2.Mm, GO biological process
Description: proteolysis
Exact source: GO:0006508

Members (742):
Ncstn, Prkacb, Prss3l, Prss36, Bad, Senp2, Nkd2, Psen2, Capn9, Csta3, Clec3b, Tmprss11g, Prss37, Dld, Naglu, Atp6ap2, Pisd, Gm36368, Ctrc, Ace3, Adam1b, Pik3r1, Dpp8, Afg3l2, Klk9,
Serpina1b, Fmr1, Wfikkn1, Klk1b21, Rbmx, Mdm2, Stub1, Mmp28, Nedd8, Tspan5, S100a10, Ece2, Ggt5, Akt1, Timp4, Klk1b27, P4hb, Folh1, Spcs3, Ctrl, Prss48, Timp2, Cflar, Prss57, Fcnb,
Tnf, Spink12, F5, Pmpcb, Cpa2, Ctsh, Dnpep, Cntn2, Klk8, F10, Scpep1, Ifng, Ctsk, Ift172, Adra2a, Ctsm, Sh3d19, Acp4, Adamts7, Cln3, Adamdec1, Apoe, Bace1, A2m, Cndp1,
Il1r2, Cma1, Clec4a3, Pm20d2, Slc30a5, Lgmn, Adamts16, Mmp19, Xpnpep3, Ddi1, Ufsp2, Kng2, Mmp20, Snx12, Adam20, Capn2, Cpd, Casp14, Sprtn, Prcp, Tnfrsf1b, F3, Cav1, Blmh, Adamts3,
Aph1a, Gzma, Mst1, F11, Bace2, Uqcrc2, Klk5, Anpep, Prss42, Ctsf, Klk1b3, Adam2, Tpp1, Senp7, Gzmc, Prss30, Cts6, Adam29, Metap2, Rfx4, Timp3, H2bc1, Adam8, Dpep1, Adam25,
Mbtps1, Plat, Cts7, Ppp1r15a, Spopfm3, Scrn3, Pcsk1n, Plaur, Inpp5b, Prss34, Mmp14, Ctss, Hdac2, Klk10, Prss16, Cpa5, Adamts12, Spock3, Tpp2, Fga, Prrg2, Adam28, Adam15, Ret, Fgg,
Cfhr4, Proc, Rnf139, Snx33, Cpz, Fap, Cfi, Adam39, Cpa3, Prss22, St14, Ctsr, Capn11, Stoml2, Spcs1, Pappa, Ctla2a, Bak1, Metap1, Pgc, C3, Snx9, Adamts8, Lta4h, Adam4,
Cpb2, Prelid1, Gpld1, Ggt1, Htra3, Adamts1, Aph1c, Ift88, Parl, Spink1, Dpp3, Prss8, Adam34l, Adam23, Cpm, Serpinb1c, F9, Tm4sf20, Eef1ece2, Serpine1, Akirin2, F12, Spon1, Nlrp1b, Tinagl1,
Apeh, Furin, Clpx, Adam6b, Plgrkt, Klk1b11, Astl, Capn7, Adam10, Hpse, Spink7, Tpsg1, Npepps, Ctsw, Cstl1, Asprv1, Myc, Prss41, Ctsl, C2, Cpn1, Adamts5, Hdac6, Rhbdd1, Fkrp,
Sppl2c, Timp1, Adam34, Zmpste24, Pcsk5, Adam1a, Tdpoz1, Mep1a, Pip, Atp23, Dpp4, BC051665, Ctsb, Grn, Stfa2, Ldlrad3, Atg4c, Ctsd, Asph, Ihh, Sva, Ctsz, Klk11, Adam33, Serpinb1a,
Cpne1, Adam12, Trhde, Hid1, Tinag, Spcs2, Sec11a, Mmp9, Prss3, Dhcr24, Svbp, Cpe, Prss28, Adam17, Tmprss11f, Prss39, Ace, Gsap, Mep1b, Fuz, Klk1b24, Psmb11, Gsn, Serpinb8, Mme,
Pigk, Adamts6, Cstb, Cyfip2, Lvrn, Capn8, Naalad2, Fgb, Oga, Prepl, Casp3, Usp17le, Adamts2, Klk7, Glg1, Myh9, Ace2, Adamts14, Fxn, Prkcq, Mmp2, Atg4d, Napsa, Hp, Spink5,
Mmp3, Tmprss13, Cplane2, Pcsk2, Scg5, Mmp1b, Csta2, Atg4a, Htra1, Mmp11, Casp4, Aebp1, Pcsk1, Lap3, Nrdc, Serpine2, Prss12, Adam26b, Casp2, Cstdc4, Semp2l1, Hgf, Gli3, Cntnap5a, Adam3,
Adam19, Mmp13, Dag1, Mbl2, Tdpoz4, Tmprss4, Pcolce, C1s2, Adamts15, Ctso, Capn10, Ctnnd1, Capn12, Nrip2, Nr1h3, Serpina1a, Klk15, Crb2, Nrip3, Gm4787, Car10, Malt1, Tdpoz8, Prss33, Elane,
Psmd8, Tmprss6, Klk6, Trp53, Pitrm1, Klk12, Adam24, Prss45, Ubxn2a, Psenen, Adam21, Capn1, Prss2, Fetub, Il1b, Dpp7, Tasp1, Prss43, Klk1, Cstdc6, Fbxw11, Cd46, Cym, Spopl, Myrfl,
Tmprss11e, Klk1b4, Plk1, Tll2, Sppl3, Ep300, Prss53, Agtpbp1, Agbl3, Atg4b, Adam30, Ctsll3, Capns1, Cln6, Mmp24, Try10, Phex, Corin, Dpep3, Srgn, Tmprss7, Cela3a, Prss51, Mmp25, Klk4,
Tmprss5, Fadd, Cfd, Renbp, Masp1, Hjv, Eno1, Tysnd1, Vash1, Ermp1, Tdpoz3, Casp7, Hgfac, Pik3c3, Cdk5, Dpep2, Serpinb1b, Mafb, Sufu, F2, Vps35, Cstdc5, Cfb, Chst8, Sppl2b,
Ctsq, Rbmxl1, Amz1, Gapdh, Tmprss15, Oma1, Bag6, Serpina5, Adam18, Adam9, Gsk3b, Adamts17, Gzmm, Adamts13, Bag2, Prss56, Dpp9, Fam111a, Yipf5, Plg, Rbp3, Cpb1, Casp9, Casp8, Sde2,
Ift52, Gzmg, Tmprss11b, Tnp1, Adam26a, Prss47, Hspa8, Proz, Eppin, Mmp8, Ctrb1, Senp8, Htra4, H13, Spink2, Ist1, Meltf, Pacsin3, Scrn2, Bmp1, Tdpoz9, Cela1, Cma2, Spop, Gzme,
Pidd1, Agbl4, Parp1, Agbl1, Traf3, Cpa6, Mmel1, C2cd3, Gas1, Gm2663, Colec11, Mbtps2, C1s1, Ins2, Lactb, Gm7324, Adamts18, Ide, Cts8, Actmap, Tank, Cpvl, Ddi2, Tmprss11c, Nr1h2,
Cpa1, Prss1l, Senp5, Ero1b, Ren1, Casp6, Dync2h1, Prep, Prss21, Amz2, Adamts9, Mipep, Spink6, Ctsa, Sec11c, Comp, Ptch1, Rab23, Tspan15, Trim32, Rnpep, Tmprss2, Masp2, Thbs1, Prss32,
Pga5, Pgpep1, Tdpoz2, Ctsj, Adam6a, Senp3, Cfh, Nln, Klk1b1, Anxa2, Immp2l, Prss44, F8, Tm2d3, Serpina1d, Rcn3, Prss46, Klk1b8, 1810009J06Rik, Timm17a, Perp, Kel, Prkaca, Wdr72, App,
Klk1b5, Tmprss11a, Mmp7, Mmp15, Pmpca, Sval2, Clpp, Prss38, Tmprss3, F7, Sppl2a, Scrn1, Prss40, Klk1b9, Ovch2, Chac1, Rgma, Pthlh, Gzmb, Lrig2, Afg3l1, Tmem98, Cwh43, Plau, Mmp16,
Capn3, Cela3b, Klk1b26, Rhobtb3, Metap1d, Rps6ka2, Adam11, Prss52, Erap1, Tnp2, Thop1, Endou, Cst3, Tll1, Slc39a13, Cirop, Pepd, Pcsk6, Fgfr4, Ecm1, Tmprss11d, Csta1, Ece1, Klk1b16, Vsir,
Adam5, 4930486L24Rik, Nlrp1a, Rnpepl1, Trabd2b, Spg7, Adamts20, Habp2, Npepl1, Hsp90b1, Dpp6, Prss29, Capn13, Tdpoz5, Semp2l2b, Mcpt2, Capn15, Serpinb7, Cdh1, Prss27, Try4, Cts3, Colec10, Adamts10, Adgb,
C1ra, Slc30a8, Lrrk2, Klk1b22, Prss3b, Vash2, Adamts4, Dpp10, Aurkaip1, Lonp2, Prrg1, Serpinb13, Kng1, Tpsab1, Adgrv1, Il10, Prss58, Pappa2, Src, Ptpn3, Lonp1, Mcpt9, Gzmd, Serpinf2, Notch4,
Gzmk, P2rx7, Prrg4, Sfrp2, Antxr1, Prss54, Cfl1, Tspan17, Prss50, Ecel1, Angptl8, Tmprss9, Psmb5, Pgk1, C1rb, Pcsk7, Mmp17, Klk13, Prss55, Htra2, Stfa1, Psen1, Lmln, Myrf, Semp2l2a,
C1rl, Adam32, Shh, Capn5, Prss59, Casp1, Mmp27, Stfa2l1, Prrg3, Cndp2, Cast, Agbl5, Klk14, Vtn, Mmp12, Mmp10, Ccbe1, Tgfb1, Tpsb2, Senp1, Xpnpep1, Tbc1d10a, Klkb1, Rce1, Adamts19,
Cela2a, Senp6, Dhh, Mcpt4, Acr, Adam7, Cpa4, Pcsk9, Adam22, Enpep, Apoh, Immp1l, Try5, Lnpep, Espl1, Agbl2, Disp1, Aph1b, Prtn3, Btrc, Ogt, Cuzd1, Mmp23, Ctsg, Casp12,
Cpq, Prss23, Ctse, Ptpn1, Mmp21, Gzmf, Serpina1e, Mcpt1, Stfa3, Gzmn, Ctsc, Mcpt8, Pcsk4, Nlrc4, Hpn, Yme1l1, Tmprss12
